# HCC33

Organism: Homo sapiens
Source: Harmonizome dataset CCLE Cell Line Gene Mutation Profiles
Set type: cell line
Association: gene-cell line associations by mutation of gene in cell line
Measurement: gene mutation by hybrid capture sequencing

cell line derived from lung (Cancer Cell Line Encyclopedia)

Genes (112):
NPR1, KMT2C, HECW1, TRPS1, ZNF217, AKAP12, RBPJ, PKMYT1, CEP43, ADAM17, PDE4DIP, IL21R, CNTN6, RB1, NEK3, TMEM123, DNAH8, CASP4, TNFRSF1B, SP140, DDR2, PIK3CD, UNC79, EGF, TCF21,
GCNT2, TSSK2, SMC2, CXCL12, RUNX1, PGR, FN1, AAK1, MAP3K14, SLC22A15, FBN1, PKN2, STK31, BCR, CUBN, CHIC2, NDE1, PIK3CG, TRIM36, CREBBP, MAML3, AKAP9, EP300, RHPN2, CLTCL1,
RIPK3, PI4KA, FGFR3, VEGFC, ADCK1, MCF2, PER1, COL3A1, MAP3K1, CACNB2, CHD1, RECQL4, ADAM28, PAX3, PIP4K2A, EPHA6, ALPK2, BTG1, GRIA3, CSMD3, MCM3AP-AS1, DAPK3, EXT1, RASGRF1, PRKDC,
BMP4, CDK8, IL6ST, RSKR, HIF1A, STK32B, GUCY2C, PMS1, TP53, PHIP, PAXIP1, TGFB2, HNF1A, C1QTNF12, PTGS2, NCAM1, RPS6KL1, PTPRD, ILK, SMURF2, EGFR, SMO, RIPK4, HDAC6, GPR141,
MAP2K3, CTBP2, SPRY2, MFSD2A, ASTN1, NR1H2, FASLG, LRP6, TTN, DACH1, NFIA, GRK6
